# activation of innate immune response

Organism: Danio rerio
Source: FishEnrichr library Phenotype GeneRIF Predicted zscore
Set type: genes predicted for the term from their co-expression with genes already linked to it

Genes (80):
slc26a2, foxi3a, timp2a, lrrk2, itga6b, dlx3b, rhbg, itgav, rbp7a, ifi30a, jag1b, mmp14a, jupa, cldne, ntn5, gja1b, rpl3, gata3, cldnb, npc1, grna, gadd45aa, runx2b, tp63, mfng,
mlc1, csnk1da, scinla, cxcl11.8, optn, pax1b, ptgs2a, cxcl11.1, pappa2, lyn, atp1a1a.2, ponzr1, havcr1, stat5a, ar, itgb3a, hmgcs1, lum, aqp3a, ctsk, zap70, rbp4, foxq1a, tgfb1b, tnfrsf1a,
gcm2, grhl1, clcn2c, runx3, cd2ap, twist3, erbb3a, spi1b, pvalb7, itpr3, pmaip1, cfl1l, rgs2, rap1b, klf2b, anxa3a, mmp2, pax5, pkp2, osr1, acvrl1, ccl25b, foxq1b, upk3b, mpeg1.1,
spint1a, entpd1, irf8, rac2, slc12a10.2
